dendrite development
Xenopus tropicalis, Gene Ontology annotations

The process whose specific outcome is the progression of the dendrite over time, from its formation to the mature structure.

Identifier: GO:0016358
Parent terms: is a neuron projection development; is a anatomical structure development
Child terms with annotated genes: dendrite morphogenesis (7); dendritic spine development (2)
Aspect: biological process
Evidence codes: IBA biological aspect of ancestor

Genes annotated directly: involved in, IBA (7):
map1a, map1b, map1s, mcf2, ntn1, qars1, scarf1

Further genes annotated to more specific terms (7):
- ctnnd2 (catenin delta 2)
- abitram (actin binding transcription modulator)
- dock10 (dedicator of cytokinesis 10)
- btbd3 (BTB (POZ) domain containing 3)
- ctnna2 (catenin alpha 2)
- map6 (microtubule associated protein 6)
- sdc2 (syndecan 2)
